Organism: Danio rerio
Source: Gene Ontology annotations
Aspect: molecular function
Evidence codes: IBA biological aspect of ancestor; IEA electronic annotation; ISS sequence or structural similarity

Genes annotated directly (1):
- gatm: enables, IEA; ISS; IBA

GO term: glycine amidinotransferase activity
Catalysis of the reaction: L-arginine + glycine = L-ornithine + guanidinoacetate.
Identifier: GO:0015068
Parent terms: is a amidinotransferase activity
